Hypermelanotic macule
Homo sapiens, DisGeNET, all sources

UMLS: C1842774
Class: Finding

Score 0.1 to 0.3 (59):
- ACP5 (acid phosphatase 5, tartrate resistant)
- ACTB (actin beta)
- ABCC6 (ATP binding cassette subfamily C member 6)
- ATP2A2 (ATPase sarcoplasmic/endoplasmic reticulum Ca2+ transporting 2)
- C1R (complement C1r)
- C1S (complement C1s)
- CPOX (coproporphyrinogen oxidase)
- CYBA (cytochrome b-245 alpha chain)
- CYBB (cytochrome b-245 beta chain)
- DDB2 (damage specific DNA binding protein 2)
- DKC1 (dyskerin pseudouridine synthase 1)
- ERCC2 (ERCC excision repair 2, TFIIH core complex helicase subunit)
- ERCC3 (ERCC excision repair 3, TFIIH core complex helicase subunit)
- ERCC4 (ERCC excision repair 4, endonuclease catalytic subunit)
- ERCC5 (ERCC excision repair 5, endonuclease)
- FGFR3 (fibroblast growth factor receptor 3)
- KDSR (3-ketodihydrosphingosine reductase)
- GJA1 (gap junction protein alpha 1)
- GJB3 (gap junction protein beta 3)
- GNAQ (G protein subunit alpha q)
- GNAS (GNAS complex locus)
- MSH6 (mutS homolog 6)
- IL6 (interleukin 6)
- INSR (insulin receptor)
- KIT (KIT proto-oncogene, receptor tyrosine kinase)
- MLH1 (mutL homolog 1)
- MMP2 (matrix metallopeptidase 2)
- MSH2 (mutS homolog 2)
- MVK (mevalonate kinase)
- MYH9 (myosin heavy chain 9)
- NCF2 (neutrophil cytosolic factor 2)
- NCF4 (neutrophil cytosolic factor 4)
- PARN (poly(A)-specific ribonuclease)
- PIK3CA (phosphatidylinositol-4,5-bisphosphate 3-kinase catalytic subunit alpha)
- PMS2 (PMS1 homolog 2, mismatch repair system component)
- STK11 (serine/threonine kinase 11)
- TERC (telomerase RNA component)
- TERT (telomerase reverse transcriptase)
- TNFRSF1A (TNF receptor superfamily member 1A)
- XPA (XPA, DNA damage recognition and repair factor)
- XPC (XPC complex subunit, DNA damage recognition and repair factor)
- ST3GAL5 (ST3 beta-galactoside alpha-2,3-sialyltransferase 5)
- ABCB6 (ATP binding cassette subfamily B member 6 (LAN blood group))
- GPNMB (glycoprotein nmb)
- KDM6B (lysine demethylase 6B)
- TINF2 (TERF1 interacting nuclear factor 2)
- SMARCAL1 (SNF2 related chromatin remodeling annealing helicase 1)
- RTEL1 (regulator of telomere elongation helicase 1)
- WRAP53 (WD repeat containing antisense to TP53)
- NOP10 (NOP10 ribonucleoprotein)
- NHP2 (NHP2 ribonucleoprotein)
- XYLT1 (xylosyltransferase 1)
- XYLT2 (xylosyltransferase 2)
- CYBC1 (cytochrome b-245 chaperone 1)
- USB1 (U6 snRNA biogenesis phosphodiesterase 1)
- CTC1 (CST telomere replication complex component 1)
- GJB4 (gap junction protein beta 4)
- ARID2 (AT-rich interaction domain 2)
- NCF1 (neutrophil cytosolic factor 1)
